heterotetrameric polyprenyl diphosphate synthase complex
Bos taurus, Gene Ontology annotations

A heterotetrameric complex located in the mitochondrial inner membrane that possesses polyprenyl diphosphate synthase activity involved in the synthesis of the isoprenoid chain of ubiquinone whose length varies between organisms. In S. pombe it is a heterotetramer of Dlp1 and Dps1.

Identifier: GO:0032478
Parent terms: is a polyprenyl diphosphate synthase complex; is a inner mitochondrial membrane protein complex
Aspect: cellular component
Evidence codes: IEA electronic annotation

Genes annotated directly (2):
- PDSS1 (decaprenyl diphosphate synthase subunit 1): part of, IEA
- PDSS2 (decaprenyl diphosphate synthase subunit 2): part of, IEA
